Organism: Mus musculus
Source: Enrichr library MGI Mammalian Phenotype 2017
Set type: genes associated with a phenotype

Genes (33):
Grxcr1, Tardbp, Fzd4, S1pr2, Kcnj10, Adgrv1, Ypel3, Slc17a8, Casp3, Fos, Elmod1, Nedd4l, Otog, Tprn, Gfi1, Fgf7, Lrrc4, Cib2, Scarb2, Ntng2, Myh1, Clic5, KCNE1B, Gpsm2, Pou3f4,
Cldn9, Pcdh15, Myo7a, Cdh23, Clrn1, Marveld2, Nptn, Abl2

Gene list: MP:0006359 absent startle reflex
